Organism: Schizosaccharomyces pombe
Source: PomBase single-locus phenotype annotations

Genes whose perturbation gives this phenotype (9):
- ppa1: ppa1+ (wild_type, Overexpression, Enzyme assay data) PMID:36006032
- ccr1 (NADPH--hemoprotein reductase): ccr1delta (deletion, reporter gene assay) PMID:32571823
- par2: par2+ (wild_type, Overexpression, Enzyme assay data) PMID:36006032
- rho1 (Rho family GTPase Rho1): rho1-596 (amino_acid_mutation, Not assayed or wild type, reporter gene assay) PMID:23934882
- dis2: dis2+ (wild_type, Overexpression, Enzyme assay data) PMID:2170029
- tip41: tip41+ (wild_type, Overexpression, Enzyme assay data) PMID:16297994
- par1: par1+ (wild_type, Overexpression, Enzyme assay data) PMID:36006032; par1-T73D,T75D (amino_acid_mutation, Not assayed or wild type, Enzyme assay data) PMID:42613054
- cta4 (P-type calcium transport ATPase Cta4): cta4delta (deletion, Enzyme assay data) PMID:22132152
- paa1: paa1+ (wild_type, Overexpression, Enzyme assay data) PMID:36006032

Further genes annotated to more specific terms (1):
clp1

Phenotype: increased protein phosphatase activity
A molecular function phenotype in which the observed rate of a protein phosphatase activity is increased.
Identifier: FYPO:0001758
Synonyms: increased phosphoprotein phosphatase activity
Parent terms: is a increased catalytic activity; is a abnormal protein phosphatase activity
Child terms with annotated genes: increased protein phosphatase activity during mitosis (1)
